ventricular compact myocardium morphogenesis
Homo sapiens, miEAA, miRPathDB GO Biological process mature

microRNAs (1):
- hsa-let-7b-5p
